GO term: growth hormone secretagogue receptor activity
Species: Canis lupus familiaris
Database: Gene Ontology annotations
Description: Combining with ghrelin to initiate a change in cell activity.
Identifier: GO:0001616
Synonyms: ghrelin receptor activity
Parent terms: is a G protein-coupled receptor activity
Aspect: molecular function
Evidence codes: IEA electronic annotation

Genes annotated directly (1):
- GHSR (growth hormone secretagogue receptor): enables, IEA
